GO term: positive regulation of translational elongation
Species: Rattus norvegicus
Database: Gene Ontology annotations
Description: Any process that activates or increases the frequency, rate or extent of translational elongation.
Identifier: GO:0045901
Synonyms: up regulation of translational elongation; up-regulation of translational elongation; upregulation of translational elongation
Parent terms: is a regulation of translational elongation; is a positive regulation of translation
Regulates: positively regulates translational elongation
Child terms with annotated genes: positive regulation of cytoplasmic translational elongation (1); positive regulation of selenocysteine incorporation (1)
Aspect: biological process
Evidence codes: IDA direct assay; IEA electronic annotation; ISO sequence orthology; ISS sequence or structural similarity

Genes annotated directly (5):
- Eif5a2 (eukaryotic translation initiation factor 5A2): involved in, IEA
- LOC102555453 (60S ribosomal protein L12-like): involved in, IDA PMID:11729183
- LOC120095270 (60S ribosomal protein L12-like): involved in, IDA PMID:11729183
- Rpl12 (ribosomal protein L12): involved in, IDA PMID:11729183
- Usp16 (ubiquitin specific peptidase 16): involved in, ISS; IEA; ISO

Further genes annotated to more specific terms (2):
- Smyd5 (SMYD family member 5)
- Secisbp2 (SECIS binding protein 2)
